GOBP_REGULATION_OF_CELL_CYCLE
Homo sapiens, MSigDB 2026.2.Hs, GO biological process

regulation of cell cycle

Exact source: GO:0051726

Members (1042):
NABP2, CREB3, AURKB, ANAPC2, ZPR1, THAP5, SUV39H1, NUDT16, RIOK2, RRP8, PAXIP1, PPM1A, TFPT, PSMD10, TP73, PRKAG2, ANAPC7, ATR, CEP63, PRMT5, PUM2, MNAT1, NUDT6, VPS72, E2F8,
MDM2, CALM1, IGF2, PRAP1, KLHL9, MADD, SMARCA4, EPC2, CPAP, SRPK2, JUND, NAE1, BCL7A, PRPF19, MAP3K7, MEIS2, TGM1, GIPC1, ERCC3, BRCA1, CCND2, TEX14, CEP76, INSR, PRKCA,
TSPYL2, KHDRBS1, BTRC, ATAD5, USP19, NEK7, CDK8, TMEM14B, CDK15, SND1, RAD1, NPPC, DDX11, CDK11B, JUN, FZD3, CSNK2A3, CDC6, RCC2, HSPA1B, PTPN3, DYNLL2, IER3, CAV2, PSMA3,
MLF1, MIR193A, BMAL1, ADAM17, TAS2R13, DCUN1D3, UFL1, RAD18, NKX3-1, RUNX3, PLK5, BCL7B, IHO1, ATP2B4, MIR134, ABRAXAS1, CEP85, PHF10, DYNLT3, CDK10, METTL3, MRNIP, KNL1, PSMA2, NHERF1,
CCNE2, CALR, CEP250, PRKAG1, ANKRD53, RAB11A, DPF3, OPN1LW, CCDC57, FBXW5, CHFR, PTPRC, CDC14B, C6orf89, TACC3, GPR15LG, BAP1, ANAPC4, PES1, ZFP36L2, MIR222, ERCC6, FBXO4, MCRS1, CCNF,
PPP1R35, RHEB, CCDC66, NCAPG2, STIL, FOXA1, PROX1, ATRX, BRD8, TMSB4X, MIR892B, LEF1, TAF6, BMP2, GPER1, HSP90AB1, KIF23, CENPE, DYNLRB1, INHA, DONSON, CETN2, DDR2, TFDP1, PPP2R3B,
CEBPA, MIR16-1, UBE2C, KNSTRN, CHMP4B, UIMC1, MIR200B, CDKN3, AICDA, PPM1G, RNF123, CCPG1, RMI2, ATXN10, TICRR, BARD1, TGFBR1, MECOM, XRCC3, VRK3, DGKZ, CYP1A1, CDK20, KCNH5, GATA4,
MAGEA4, SKA1, MUS81, ENTR1, DYNC1LI1, CRLF3, PSMB5, SOX9, ACTR5, SCAND3, DSP, BRIP1, SMC5, CHEK2, HECW2, DDX3X, PSMA6, PSMA4, PSMA5, CDC45, MYO16, NPM1, MIR195, DTX3L, IL1A,
BRD7, PSMB6, NPR2, NSFL1C, WDR76, CDC42, BCL7C, PHOX2B, RAD17, LGMN, MIR133A1, CDC20, UHMK1, RNF4, CCNH, CUL3, NAT10, CABLES1, TXLNG, PRMT2, CIT, FBXO6, ZZZ3, CLTC, RXFP3,
STAT3, INSM1, GFI1B, RRM2, SMARCC2, DAB2IP, CTBP1, RFWD3, KAT14, PDCD6IP, MIR30C2, INO80D, KAT5, BABAM1, MIR520A, DOT1L, ANKK1, CHMP4A, MYC, CDK6, MIR29B1, EZH2, MORF4L2, DYNC1I1, CDCA2,
RFC3, TIPRL, HSF1, TOM1L1, E4F1, PSME2, IL10, STXBP4, PAGR1, CHMP6, RPL23, CDC7, NABP1, RBL2, MIR424, DPF1, TMEM67, NAT9, TNKS, FOXE3, CHMP4BP1, PSMB4, PSME3, LRP6, KIF25,
ASAH2, XIAP, NPM2, ZC3H12D, MUC1, PKHD1, NUMA1, RPA4, TNF, FAP, CCNL2, NUPR2, INO80, DYNLT1, ANGEL2, BTG4, APPL1, C9orf78, SON, BUB1, UHRF2, CYLD, STK38, RHNO1, TGFA,
RAD51AP1, RAD21, POC5, RBM14, AHCTF1, DUSP3, L3MBTL1, DCDC1, TERT, TP53BP2, MIR29C, LATS2, PDIK1L, CDKL5, SLC6A4, CHEK1, CCNL1, NEK10, ZFP36L1, BIRC7, ZWILCH, FOXM1, DNA2, TIMELESS, CDKN1A,
MEN1, RPS6KB1, RFC5, TP53, ARID2, ZBTB17, IK, YTHDF2, PPP2R2D, GMNN, TPX2, LRP5, STOX1, SMC4, TFDP2, PKN2, TIPIN, TFAP4, RAB11FIP3, MASTL, SIPA1, HMGA2, BIRC3, TFDP3, SMARCA5,
ARID1B, MIR15B, CHORDC1, PLK1, EDN1, ANLN, HOXC9, MIR10A, SGF29, GDPD5, SMOC2, ZBTB49, CDC25A, EXOC7, BRD4, MIR515-1, BTC, EML3, HBP1, ERCC2, HECA, CLOCK, DMAP1, CUL7, BORA,
POU4F1, IL1B, PTENP1-AS, TM4SF5, FIGNL1, KIF20B, BRCC3, PAFAH1B1, DBF4B, TP53I13, BBS4, ZNF703, RFC4, CDK7, CCL2, BRINP3, CCND1, ESPL1, LCMT1, INIP, LATS1, MAD2L2, DAPK3, COPS5, HASPIN,
CDK5RAP2, ANAPC5, MDC1, DRG1, TTI2, CDKN2A, BUB1B, IGF1, DTL, SMARCE1, ROCK2, SMARCA2, WDR62, H2AX, LEP, PSMB7, EGFR, TBX2, BLM, ZNF655, MAGEA5P, RIPOR2, MIR137, CCNK, CDC73,
KLHL18, MARK4, MOK, INTS7, SOX15, TRIM39, TAL1, LSM11, ADAMTS1, HNRNPU, MIR451A, MBTPS1, CDC26, YEATS2, PSRC1, CHMP1A, USP50, SUSD2, FGFR2, TERF2, TTC28, PINX1, MAP10, RINT1, ETS1,
TGFB2, DRD2, SPICE1, CDK2AP2, KCNA5, UBAC1, YEATS4, YY1AP1, UBD, PLCB1, PSMA1, PLSCR1, INCENP, PML, MIR362, DUX4, NANOS2, CITED2, CSNK2A1, EP400, TRIM37, KLHL13, MOS, KAT2B, PRDM9,
TRNP1, GPR132, FBXL12, CDC14C, HORMAD1, FZR1, YTHDC2, SMC2, LSM10, THAP1, ZW10, TENT5B, PTEN, DUSP1, SPC24, CDK12, DLG1, KLHL22, CDT1, MIR519D, RAD9A, ESX1, RRM1, PUM1, CENATAC,
RUVBL1, PSMB2, KMT2E, PLK2, APBB1, EME1, PIN1, USP22, LILRB1, TSC22D2, PSMA8, EGF, CDC23, PRDM11, CDK14, STRA8, FHL1, CENPV, RARA, ASPM, FBXO31, CEP120, PTK6, CDKL4, PRKAG3,
RBM46, DCTN1, RACK1, SKP1, ZNF207, C10orf90, CDKL3, ZWINT, ZNF268, DPF2, CEP97, BTG3, DYNC1I2, USP28, RUVBL2, HINFP, PLAGL1, FASTKD4, FOXO4, GLI1, KIF14, NEK2, CDC14A, ZFYVE26, GNB1L,
AXIN2, CCP110, CDK5RAP3, MRE11, ING5, MIR873, NCAPG, HPGD, FEM1B, MIR26A1, FBXW7, OBSL1, MBLAC1, NANOGP8, NUSAP1, TMEM8B, CSPP1, DMRT1, PLK3, AKT2, CTCF, WDR5, DACH1, BIRC8, ING3,
PIK3C3, SDCBP, EIF4E, TAOK2, MIR21, ZNRF4, PHACTR4, MIIP, RAD50, DDB1, PKD1, MTBP, JADE1, HOXD10, BUB3, MBTD1, TADA2A, ZNF16, OSGIN1, TTLL12, TSC2, INO80C, ID2, POC1B, TPR,
PIM1, PCLAF, PRP4K, SPC25, CDK17, HSPA1A, DCAF11, NF2, INCA1, SMC6, AFAP1L2, USP16, CEP131, CUL9, CEP295, ATF2, SVIL, SLF1, RPTOR, MIR19B1, CDK5RAP1, NCAPH, MIR372, INTS13, ACTL6A,
TBRG1, RAB11FIP4, FAM107A, SOX2, BIRC2, RNF112, DYNC1H1, CUL4A, SETMAR, PKMYT1, TARDBP, BRSK1, SMIM22, RAE1, SIRT2, SACK1D, FEN1, TTK, FOXC1, HUS1B, TAF1, ANAPC16, TERF1, STK35, NUGGC,
ARF6, KIF2B, CDK13, AVEN, ACTB, RAD51C, MIR221, RPS27L, MEIOSIN, RB1, TAS1R2, MAP3K20, SAXO6, NDC80, BECN1, DACT1, IPO7, AURKA, PPP1R9B, ANAPC10, PHIP, RCC1, RHOA, PTPN6, CCDC15,
TRIP13, XPC, EPGN, FANCD2, KAT7, GATA3, ARID1A, PABIR1, GADD45B, RPS15A, CHMP2B, BIRC6, NEK1, GAS1, GPSM2, RHOB, NR4A1, CDKN1C, SKA3, ECT2, CHMP3, TCIM, PLCG2, RBX1, SPHK1,
MIR15A, MN1, NUF2, EVI2B, CABLES2, ACTL6B, RAD9B, WEE2, ANKRD31, BCL6, MX2, PKD2, TRIR, CRY1, INS, UVRAG, TAOK1, MAPK15, CCDC8, NLRP2B, PDGFB, PARP3, LYN, TSNAX, HRAS,
CALM2, MARK3, RRM2B, RNF167, VPS4A, CDK18, CDK16, WEE1, WAPL, CDC25B, TAOK3, RAD51B, E2F7, INSM2, KANK2, PSME1, MIR590, GEN1, PIK3R4, ANAPC13, CDK19, ANAPC11, RBBP8, GTPBP4, EIF4G1,
TCF3, MACROH2A1, CHMP2A, CDKL2, TOPBP1, BAZ1B, PDXP, GRK5, CDKN2D, ANKRD17, WAC, HES1, TRRAP, CXCR5, BCL2L1, SH3GLB1, MAD1L1, PRKACA, SIRT1, MIR34A, PBRM1, NOP53, ANAPC15, KIF13A, CHMP4C,
ANAPC1, MAPK12, HORMAD2, KIF2C, ACTR8, PIM2, LIN9, EIF2AK4, CDKN1B, RGCC, TTI1, REDIC1, HCFC1, SENP6, USP51, WNK1, FNTB, ETAA1, HIPK2, KAT2A, CENPF, MIR638, C11orf98, RBM38, SPATA22,
PDGFRB, CSNK2A2, CPSF3, MKI67, PAF1, MIR495, TRIM32, MRFAP1L2, USP17L2, SMARCD2, FOXN3, MRGPRX2, NUP62, ADARB1, STK11, MIR214, TP53BP1, CCNQ, TBX20, CDK5, TSC1, CDKN2B, CUL4B, RFPL1, GPNMB,
MEIOC, FBXW2, SIX3, SPAG5, RAD23A, PSMB1, KIF11, DLGAP5, MIR133B, ATF5, PKP4, RPA2, MIR503, GADD45G, OPN1MW, NEK9, CDK2, TBX3, TRIM21, BIN1, APC, CDK9, AIF1, CNTD1, HEXIM2,
JUNB, BABAM2, MAEA, APPL2, SMARCB1, PSMA7, SIK1, OOEP, MYO19, GADD45A, PRR11, NEK6, MIR26B, MCIDAS, USP2, PPP2R2A, MYBBP1A, FBXO43, SSTR5, TADA3, MIR520H, YY1, SMARCD1, BEX2, PKP3,
TOM1L2, CHMP1B, PER2, YWHAE, RPRM, CDK3, PRMT6, MSX1, CLSPN, KLF4, BIRC5, CDKN2C, ZFYVE19, FSD1, IPO5, CEP295NL, EDN3, CALM3, MBIP, ZNF830, PPP1R15A, NFRKB, MIR208A, PPP2CA, SDE2,
ACVR1, SCRIB, PRKDC, ABL1, MORF4L1, BRINP1, CDC16, DYNLRB2, INHBA, CCNE1, EREG, KLHL21, PGCKA1, GIT1, AKT1, WIZ, SFRP1, FGF10, HTRA2, BRCA2, INTS3, FZD9, ATRIP, UCHL5, PLK4,
FBXL13, PARP9, VPS4B, CCND3, IFNW1, SPDL1, INO80B, IQGAP1, EIF4G2, DYNLL1, NAA10, AURKC, MAP9, RACGAP1, RDX, DR1, PTPRK, CDK1, CDCA8, PSMB3, CCNY, NUPR1, CCNB1, BMP7, SLF2,
EIF4EBP1, TGFB1, NBN, TRIAP1, E2F1, ENSG00000266560, KLF11, SLFN11, CUL1, NEK11, MAD2L1BP, USP44, NANOS3, SPAST, CDK4, KIF20A, KNTC1, SMARCC1, TP53INP1, INO80E, APP, RFC2, PPP1R13B, SETD2, EPC1,
CTNNB1, PPP1R10, PRCC, EME2, CDC25C, GNAI1, RASSF1, BRINP2, AMBRA1, MYOG, IRF1, SASS6, TRIM35, NSMCE2, RAD51, NME6, PIM3, WDR12, DRD3, CDC5L, TP63, MAP2K6, FBXO5, SMARCD3, DYRK3,
TELO2, RBL1, CDC27, MAD2L1, HUS1, TTL, CHMP5, CDK11A, OR2A4, RAB6C, ALMS1, HLA-G, DIABLO, UBE2E2, BMP4, MIR29A, DDRGK1, PRC1, CD28, UBXN2B, OR1A2, RPS6KA2, MRGBP, PRKCE, DBF4,
OVOL2, CCAR2, JADE3, MDM4, MEAF6, BOP1, ING4, CCSAP, APBB2, CACNB4, CDKL1, JADE2, ALOX15B, CHMP7, RPRD1B, ATM, ASNS
